Organism: Homo sapiens
Source: GenCC gene-disease validity submissions

Genes (1):
- TUBB4A (tubulin beta 4A class IVa): moderate (autosomal dominant, Ambry Genetics); definitive (autosomal dominant, ClinGen) PMID:23582646 PMID:23595291

Disease: TUBB4A-related neurologic disorder
Identifier: MONDO:0800470
